Gene set: RHOBTB1
Species: Homo sapiens
Database: Harmonizome dataset Pathway Commons Protein-Protein Interactions
Description: Rho-related BTB domain containing 1. The protein encoded by this gene belongs to the Rho family of the small GTPase superfamily. It contains a GTPase domain, a proline-rich region, a tandem of 2 BTB (broad complex, tramtrack, and bric-a-brac) domains, and a conserved C-terminal region. The protein plays a role in small GTPase-mediated signal transduction and the organization of the actin filament system. Alternate splicing results in multiple transcript variants. [provided by RefSeq, Dec 2008] (NCBI Entrez Gene Database, 9886)
Link: http://www.ncbi.nlm.nih.gov/gene/9886
Set type: interacting protein
Association: protein-protein associations from low-throughput or high-throughput protein-protein interaction data
Measurement: association by data aggregation

Genes (108):
A2M, ABR, ACVR1, AKAP13, ARAP1, ARAP2, ARAP3, ARHGAP1, ARHGAP11A, ARHGAP11B, ARHGAP12, ARHGAP15, ARHGAP17, ARHGAP18, ARHGAP19, ARHGAP20, ARHGAP22, ARHGAP23, ARHGAP24, ARHGAP25, ARHGAP26, ARHGAP28, ARHGAP29, ARHGAP30, ARHGAP31,
ARHGAP33, ARHGAP35, ARHGAP36, ARHGAP39, ARHGAP4, ARHGAP40, ARHGAP44, ARHGAP45, ARHGAP5, ARHGAP6, ARHGAP8, ARHGAP9, ARHGEF11, ARHGEF12, ARHGEF16, ARHGEF17, ARHGEF18, ARHGEF2, ARHGEF3, ARHGEF4, ARHGEF6, ARHGEF7, ARHGEF9, BCR, BMPR1B,
CHN1, CHN2, COPS5, COPS6, CUL3, CUL5, DEPDC1B, DEPDC7, DLC1, ECT2, FAM13A, FAM13B, FGD1, FGD2, FGD3, FGD4, GMIP, HSP90AA1, HSP90AB1, INPP5B, ITSN1, KALRN, MCF2, MCF2L, MYO9B,
NET1, NGEF, OBSCN, OCRL, OPHN1, PIK3R2, PLEKHG2, PLEKHG5, RACGAP1, RALBP1, RASGRF2, SMAD1, SMAD2, SMURF1, SOS1, SOS2, SRGAP1, SRGAP2, SRGAP3, STARD13, STARD8, SYDE1, SYDE2, TAGAP, TGFBR1,
TIAM1, TIAM2, TRIO, TRIP10, UBC, VAV1, VAV2, VAV3
